# regulation of muscle cell apoptotic process (GO:0010660)

Organism: Mus musculus
Source: miEAA, GO Annotations indirect mature

microRNAs (6):
- mmu-miR-136-5p
- mmu-miR-466q
- mmu-miR-124-5p
- mmu-miR-541-5p
- mmu-miR-5126
- mmu-miR-181a-5p
